Organism: Homo sapiens
Source: miEAA, miRWalk GO mature

microRNAs (9):
hsa-let-7i, hsa-let-7i-5p, hsa-miR-1-3p, hsa-miR-146a-5p, hsa-miR-146b-5p, hsa-miR-21-5p, hsa-miR-324-3p, hsa-miR-335-5p, hsa-miR-346

microRNA set: GO0042088 t helper 1 type immune response
